Phenotype: hypodermal muscle of A1-7
Species: Drosophila melanogaster
Database: FlyBase phenotype annotations (phenotypic class, or the anatomical structure affected)
Description: Muscles that are part of the body wall of larval abdominal segments A1-7. These muscles are usually innervated by three motorneurons: a specific glutamatergic motor neuron via type Ib terminal boutons, a common glutamatergic motor neuron via type Is boutons and a common modulatory motorneuron via type II or III terminal boutons.
Identifier: FBbt:00059150
Synonyms: body wall muscle
Parent terms: is a hypodermal muscle of larval abdomen; part of larval abdominal segment A1-7
Child terms with annotated genes: A1-7 acute muscle (50); A1-7 longitudinal muscle (47); A1-7 oblique muscle (30); A1-7 transverse muscle (21); hypodermal muscle of larval abdominal 1 (14); hypodermal muscle of larval abdominal 2 (25); hypodermal muscle of larval abdominal 3 (23); hypodermal muscle of larval abdominal 4 (24); hypodermal muscle of larval abdominal 5 (24); hypodermal muscle of larval abdominal 6 (23); hypodermal muscle of larval abdominal 7 (24); SN innervated muscle of A1-7 (44); ISN innervated muscle of A1-7 (86); TN innervated muscle of A1-7 (3); hypodermal muscle cell of A1-7 (103)

Genes whose perturbation gives this phenotype (9):
- barr (barren): barr<sj266> (embryonic stage) PMID:33993253; barr<sj440> (embryonic stage) PMID:33993253
- bsd (back seat driver): bsd<sj362> (embryonic stage) PMID:33993253; bsd<sj286> (embryonic stage) PMID:33993253
- GluRIIA (Glutamate receptor IIA): GluRIIA<PV3> (larval stage) PMID:39388480
- kon (kon-tiki): kon<sj204> (embryonic stage) PMID:33993253; kon<sj11> (embryonic stage) PMID:33993253; kon<sj525> (embryonic stage) PMID:33993253
- ptc (patched): ptc<sj287> (embryonic stage) PMID:33993253; ptc<sj461> (embryonic stage) PMID:33993253
- salm (spalt major): salm<sj154> (embryonic stage) PMID:33993253; salm<sj340> (embryonic stage) PMID:33993253
- sns (sticks and stones): sns<sj302> (embryonic stage) PMID:33993253; sns<sj359> (embryonic stage) PMID:33993253
- ths (thisbe): ths<sj237> (embryonic stage) PMID:33993253; ths<sj102> (embryonic stage) PMID:33993253
- tum (tumbleweed): tum<sj316> (embryonic stage) PMID:33993253

Further genes annotated to more specific terms (102):
SH3PX1 stau byn Chro mir-1 spi tn numb Mef2 kn vg sing wg lmd Sol1 Dyb shi Cdk1 spdo org-1 Sec5 tey cora sxc ksr
mib2 sli LanB1 cdm rictor form3 koi east pon rho aop sd Pak insc Fas3 Ras85D vnd zip Raf vn if lms Amph Tig shakB
ab pnt l(3)neo38 pros Cln7 lola klar KaiR1D drl robo1 Dr csw Grip unc-13 blow Fmr1 DAAM slou eve mir-92b Poxm tin ReepA mbc tok
ap htl nau Egfr myo Pen pyr beta4GalNAcTA dos LanA N Smn iav mys dpp Pkg21D Stacl Dad Git Nlg2 tup mir-8 bocks hoip lqf
Mon1 Ubx
